Organism: Sus scrofa
Source: Gene Ontology annotations
Aspect: biological process
Evidence codes: IEA electronic annotation

Genes annotated directly (1):
- ACTB (actin beta): involved in, IEA

GO term: cellular response to cytochalasin B
Any process that results in a change in state or activity of a cell (in terms of movement, secretion, enzyme production, gene expression, etc.) as a result of a cytochalasin B stimulus.
Identifier: GO:0072749
Parent terms: is a response to cytochalasin B; is a cellular response to nitrogen compound; is a cellular response to oxygen-containing compound
